Organism: Danio rerio
Source: ZFIN single-gene phenotypes, by affected structure or process (part 1 of 2)
Aspect: biological process

Genes whose perturbation gives this phenotype (342):
- abcc4: (process quality) abcc4<zf560/zf560>; f1Tg ZDB-PUB-140901-1
- abraa: (arrested) WT + MO1-abraa ZDB-PUB-120724-16
- acd: (disrupted) WT + MO1-acd ZDB-PUB-110214-36
- acvr1l: (arrested) acvr1l<tm110b/tm110b> (TU) ZDB-PUB-070409-7
- adap2: (disrupted) AB + MO1-adap2 ZDB-PUB-140513-180
- adcy2a: (disrupted) AB/TL + MO1-adcy2a ZDB-PUB-200830-4; (disrupted) AB/TL + MO2-adcy2a ZDB-PUB-200830-4
- adcy6a: (decreased process quality) AB + CRISPR2-adcy6a + CRISPR3-adcy6a + CRISPR4-adcy6a + CRISPR5-adcy6a ZDB-PUB-241001-7
- adcy6b: (decreased process quality) AB + CRISPR2-adcy6b + CRISPR3-adcy6b + CRISPR4-adcy6b + CRISPR5-adcy6b ZDB-PUB-241001-7
- adsl: (disrupted) AB/EKW + MO1-adsl ZDB-PUB-220209-9
- ahi1 (Abelson helper integration site 1): (decreased process quality) twu34Tg + MO1-ahi1 ZDB-PUB-111013-17
- akap12b (A-kinase anchoring protein 12b): (disrupted) WIK/AB + MO2-akap12b ZDB-PUB-070629-13
- alcama (activated leukocyte cell adhesion molecule a): (disrupted) WT + MO3-alcama ZDB-PUB-130410-19
- aldh1l1: (decreased process quality) WT + MO2-aldh1l1 ZDB-PUB-140513-121; (decreased process quality) twu34Tg + MO2-aldh1l1 ZDB-PUB-140513-121
- ambra1a: (disrupted) ambra1a<ia35> + MO1-ambra1a ZDB-PUB-200423-6; (disrupted) WT + MO1-ambra1a ZDB-PUB-200423-6
- ambra1b: (disrupted) WT + MO1-ambra1b ZDB-PUB-200423-6
- anks3: (disrupted) anks3<sa3261/sa3261> ZDB-PUB-160716-11; (disrupted) WT + MO1-anks3 ZDB-PUB-160716-11; (disrupted) WT + MO2-anks3 ZDB-PUB-160716-11
- anks6: (disrupted) li1Tg + MO1-anks6 ZDB-PUB-130710-56
- apc: (disrupted) apc<hu745/hu745> ZDB-PUB-090106-17; (disrupted) apc<hu745/hu745> ZDB-PUB-031014-8
- apex1 (apurinic/apyrimidinic endodeoxyribonuclease 1): (disrupted) twu34Tg + MO4-apex1 ZDB-PUB-060921-7; (disrupted) WT + MO1-apex1 + MO2-apex1 + MO3-apex1 ZDB-PUB-060921-7
- apln: (decreased occurrence) twu34Tg + MO1-apln ZDB-PUB-190622-4
- aplnra: (decreased occurrence) twu34Tg + MO1-aplnra ZDB-PUB-190622-4
- aplnrb: (decreased occurrence) twu34Tg + MO1-aplnrb ZDB-PUB-190622-4
- apobec2a: (process quality) WT + MO4-apobec2a ZDB-PUB-101011-23
- arhgef7b: (process quality) arhgef7b<m292/m292> ZDB-PUB-140513-393
- arl6: (disrupted) WT + MO1-arl6 ZDB-PUB-080408-14; (disrupted) WT + MO2-arl6 ZDB-PUB-080408-14
- arl6ip1: (disrupted) twu34Tg + MO1-arl6ip1 ZDB-PUB-090105-14
- atg5: (disrupted) AB + MO4-atg5 ZDB-PUB-140321-6; (process quality) AB + MO4-atg5 ZDB-PUB-140321-6
- atg7: (process quality) AB + MO1-atg7 ZDB-PUB-140321-6; (disrupted) AB + MO1-atg7 ZDB-PUB-140321-6
- atoh8: (disrupted) p150Tg + MO3-atoh8 ZDB-PUB-170314-14; (disrupted) TL + MO3-atoh8 + MO4-atoh8 + MO5-atoh8 ZDB-PUB-170314-14
- atp1a1a.2: (disrupted) AB/TL + MO3-atp1a1a.2 ZDB-PUB-211005-1
- atp1a2a: (disrupted) TL + MO1-atp1a2a ZDB-PUB-070504-2; (disrupted) TL + MO2-atp1a2a ZDB-PUB-070504-2
- atp2a2a: (arrested) WT + MO1-atp2a2a ZDB-PUB-051207-8
- atp6ap1b: (process quality) WT + MO1-atp6ap1b ZDB-PUB-150809-1; (decreased occurrence) WT + MO1-atp6ap1b ZDB-PUB-150809-1; (decreased occurrence) WT + MO2-atp6ap1b ZDB-PUB-150809-1; 1 more
- atp6v0d1: (disrupted) WT + MO1-atp6v0d1 ZDB-PUB-110817-6; (disrupted) WT + MO2-atp6v0d1 ZDB-PUB-110817-6
- atp6v1f: (process quality) WT + MO1-atp6v1f ZDB-PUB-150809-1; (decreased occurrence) WT + MO1-atp6v1f ZDB-PUB-150809-1
- atr: (process quality) WT + MO1-atr ZDB-PUB-160226-15; (decreased occurrence) WT + MO1-atr ZDB-PUB-160226-15
- axin1: (disrupted) AB + MO1-axin1 ZDB-PUB-070813-14; (disrupted) axin1<tm13/tm13> ZDB-PUB-031014-8
- bbs1: (disrupted) WT + MO2-bbs1 ZDB-PUB-080408-14; (process quality) WT + MO2-bbs1 ZDB-PUB-131025-1; (disrupted) WT + MO3-bbs1 ZDB-PUB-080408-14
- bbs5: (process quality) twu34Tg + MO2-bbs5 ZDB-PUB-140513-494
- bcl9: (decreased process quality) bcl9<zh714/zh714> ZDB-PUB-181028-1; (decreased process quality) bcl9<zh714/zh714>; pd24Tg; zh705Tg ZDB-PUB-181028-1
- becn1: (process quality) AB + MO2-becn1 ZDB-PUB-140321-6; (disrupted) AB + MO2-becn1 ZDB-PUB-140321-6
- bmpr1aa: (disrupted) bmpr1aa<hu4087/hu4087> ZDB-PUB-111025-3; (delayed) bmpr1aa<hu4087/hu4087> ZDB-PUB-111025-3
- bmpr2a: (disrupted) WT + MO2-bmpr2a ZDB-PUB-080226-7; (disrupted) WT + MO1-bmpr2a ZDB-PUB-080226-7
- bmpr2b: (disrupted) WT + MO2-bmpr2b ZDB-PUB-080226-7; (disrupted) WT + MO1-bmpr2b ZDB-PUB-080226-7
- brk1: (process quality) twu34Tg + CRISPR1-brk1 ZDB-PUB-200506-13
- cacna1c (calcium voltage-gated channel subunit alpha1 C): (disrupted) AB + MO3-cacna1c ZDB-PUB-140513-210
- cacna1db (calcium voltage-gated channel subunit alpha1 Db): (decreased process quality) sd7Tg/sd7Tg + MO1-cacna1db ZDB-PUB-221203-7; (decreased process quality) sd7Tg/sd7Tg + CRISPR2-cacna1db ZDB-PUB-221203-7
- cacnb2a: (decreased process quality) WT + MO1-cacnb2a ZDB-PUB-120127-3; (decreased process quality) s883Tg + MO2-cacnb2a ZDB-PUB-120127-3; (decreased process quality) s883Tg + MO1-cacnb2a ZDB-PUB-120127-3
- cald1b: (disrupted) WT + MO2-cald1b ZDB-PUB-081114-14; (disrupted) WT + MO1-cald1b ZDB-PUB-081114-14
- camk2b2: (arrested) WT + MO2-camk2b2 ZDB-PUB-090407-19
- ccdc28b: (disrupted) WT + MO3-ccdc28b ZDB-PUB-121005-23
- ccdc32: (disrupted) WT + CRISPR2-ccdc32 ZDB-PUB-200422-157; (disrupted) WT + CRISPR1-ccdc32 ZDB-PUB-200422-157
- ccdc39 (coiled-coil domain 39 molecular ruler complex subunit): (process quality) WT + MO2-ccdc39 ZDB-PUB-110128-7; (process quality) WT + MO1-ccdc39 ZDB-PUB-110128-7
- ccdc40: (process quality) WT + MO1-ccdc40 ZDB-PUB-101209-24
- cdc14b: (disrupted) WT + MO1-cdc14b ZDB-PUB-110103-5; (disrupted) WT + MO2-cdc14b ZDB-PUB-110103-5
- cdh1: (process quality) twu34Tg + MO4-cdh1 ZDB-PUB-170909-7; (disrupted) WT + MO2-cdh1 ZDB-PUB-071129-9
- cdh5: (disrupted) AB + MO5-cdh5 ZDB-PUB-100126-18; (disrupted) AB + MO1-cdh5 ZDB-PUB-100126-18
- cdon: (decreased process quality) twu34Tg + MO1-cdon (AB) ZDB-PUB-240906-14; (decreased process quality) cdon<cdz1/cdz1> (AB) ZDB-PUB-240906-14
- cdx1b: (disrupted) WT + MO1-cdx1b ZDB-PUB-080226-5; (disrupted) WT + MO1-cdx1b ZDB-PUB-090309-11
- cemip2: (disrupted) cemip2<hu4800/hu4800> (AB/TL) ZDB-PUB-110914-5; (disrupted) WT + MO2-cemip2 ZDB-PUB-110914-5; (disrupted) cemip2<hu4800/+>; cemip2<hu5935/+> (AB/TL) ZDB-PUB-110914-5; 1 more
- cep104: (disrupted) twu34Tg + MO1-cep104 ZDB-PUB-190815-7; (disrupted) AB + CRISPR1-cep104 + CRISPR2-cep104 ZDB-PUB-190815-7
- cep162 (centrosomal protein 162): (disrupted) twu34Tg + MO1-cep162 + MO4-tp53 ZDB-PUB-170525-4; (disrupted) AB + MO1-cep162 + MO4-tp53 ZDB-PUB-170525-4
- cep164: (disrupted) WT + MO1-cep164 + MO4-tp53 ZDB-PUB-120807-42
- cfap20: (disrupted) WT + MO1-cfap20 ZDB-PUB-170525-9
- cfap298: (process quality) AB/TU + MO1-cfap298 ZDB-PUB-131108-21; (disrupted) cfap298<tm304/tm304> ZDB-PUB-070629-15
- cfap53: (disrupted) cfap53<zf677/zf677> ZDB-PUB-151106-10; (disrupted) cfap53<zf676/zf676> ZDB-PUB-151106-10
- cftr: (decreased process quality) cftr<pd1049/pd1049> ZDB-PUB-130403-23; (process quality) cftr<scu101/scu101> ZDB-PUB-200624-12; (decreased occurrence) AB + MO1-cftr + MO2-cftr ZDB-PUB-190209-4; 1 more
- chd7 (chromodomain helicase DNA binding protein 7): (process quality) AB + MO1-chd7 ZDB-PUB-120301-9; (disrupted) AB + MO2-chd7 ZDB-PUB-180122-2
- chrd: (disrupted) WT + MO1-chrd ZDB-PUB-101011-54
- cirop: (process quality) cirop<imb10/imb10> (AB) ZDB-PUB-211216-8; (process quality) cirop<imb10/imb10>; twu34Tg (AB) ZDB-PUB-211216-8
- clic5b: (process quality) AB/TL + MO1-clic5b ZDB-PUB-231018-54; (process quality) AB/TL + MO2-clic5b ZDB-PUB-231018-54
- clxn (calaxin): (disrupted) clxn<ja201/ja201> ZDB-PUB-190627-16
- cnpy1 (canopy FGF signaling regulator 1): (decreased process quality) WT + MO1-cnpy1 ZDB-PUB-110609-42
- coa6: (decreased process quality) WT + MO1-coa6 ZDB-PUB-140509-17
- colec10: (disrupted) s883Tg + CRISPR1-colec10 + CRISPR2-colec10 + CRISPR3-colec10 ZDB-PUB-240614-9
- cox5aa: (disrupted) WT + MO1-cox5aa ZDB-PUB-070907-25
- cox5ab: (disrupted) WT + MO1-cox5ab ZDB-PUB-070907-25
- crip2: (disrupted) twu34Tg + MO3-crip2 ZDB-PUB-140516-12
- cul3a: (process quality) twu34Tg + CRISPR1-cul3a ZDB-PUB-200506-13
- cul4a: (process quality) TU + MO2-cul4a ZDB-PUB-141003-3; (process quality) TU + MO3-cul4a ZDB-PUB-141003-3; (process quality) zf545Tg + MO2-cul4a ZDB-PUB-141003-3
- cxcl12b: (decreased occurrence) cxcl12b<mu100/mu100> ZDB-PUB-190821-8; (process quality) cxcl12b<mu100/mu100> ZDB-PUB-190821-8
- cxcr4a: (process quality) cxcr4a<um20/um20> ZDB-PUB-190821-8; (decreased occurrence) cxcr4a<um20/um20> ZDB-PUB-190821-8; (decreased occurrence) TU + MO1-cxcr4a ZDB-PUB-190821-8; 1 more
- cxxc5a: (disrupted) hn1Tg + MO3-cxxc5a ZDB-PUB-160415-8
- dand5: (decreased occurrence) dand5<a204/a204> (AB/TL) ZDB-PUB-181118-19; (process quality) dand5<a204/a204> (AB/TL) ZDB-PUB-181118-19
- daw1: (disrupted) AB + MO1-daw1 ZDB-PUB-100625-18
- ddx39ab: (decreased occurrence) ddx39ab<nju203Gt/nju203Gt> ZDB-PUB-180418-14
- dhfr: (disrupted) WT + MO1-dhfr + MO3-dhfr ZDB-PUB-111129-31; (arrested) AB/TU + MO2-dhfr ZDB-PUB-120410-1
- dhrs9: (arrested) AB + MO1-dhrs9 ZDB-PUB-130309-4; (arrested) AB + MO2-dhrs9 ZDB-PUB-130309-4; (disrupted) AB + MO1-dhrs9 ZDB-PUB-130309-4
- dnaaf1 (dynein axonemal assembly factor 1): (disrupted) dnaaf1<hu255H/hu255H> (TL) ZDB-PUB-080414-5; (process quality) dnaaf1<hu255H/hu255H> ZDB-PUB-131218-17; (disrupted) dnaaf1<hu255H/hu255H> ZDB-PUB-171212-14
- dnaaf11: (disrupted) dnaaf11<fa20r/fa20r> ZDB-PUB-090429-9; (disrupted) dnaaf11<tg238a/tg238a> ZDB-PUB-090429-9; (disrupted) dnaaf11<hi3308Tg/hi3308Tg> (AB/TU) ZDB-PUB-080616-15
- dnaaf2: (process quality) dnaaf2<ja104/ja104> (TL) ZDB-PUB-180510-7
- dnaaf3: (absent) WT + MO2-dnaaf3 ZDB-PUB-120306-22
- dnaaf4: (disrupted) AB + MO1-dnaaf4 + MO2-dnaaf4 ZDB-PUB-130607-13
- dnaaf6: (process quality) dnaaf6<hi1392Tg/hi1392Tg> ZDB-PUB-181115-16; (process quality) dnaaf6<ja105/ja105> (TL) ZDB-PUB-180510-7
- dnah10: (disrupted) twu34Tg/twu34Tg + CRISPR1-dnah10 ZDB-PUB-180531-6; (disrupted) twu34Tg + MO1-dnah10 ZDB-PUB-180531-6
- dnah6: (process quality) WT + MO2-dnah6 ZDB-PUB-160227-1; (process quality) WT + MO1-dnah6 ZDB-PUB-160227-1
- dnai4: (disrupted) WT + MO2-dnai4 ZDB-PUB-180731-13; (disrupted) WT + MO1-dnai4 ZDB-PUB-180731-13
- dnhd1: (decreased process quality) sd7Tg/sd7Tg + CRISPR1-dnhd1 ZDB-PUB-221203-7; (decreased process quality) sd7Tg/sd7Tg + MO1-dnhd1 ZDB-PUB-221203-7
- dnmt1: (process quality) twu34Tg + MO4-dnmt1 ZDB-PUB-170909-7
- dnmt3bb.1: (process quality) WT + MO1-dnmt3bb.1 ZDB-PUB-170909-7; (process quality) twu34Tg + MO1-dnmt3bb.1 ZDB-PUB-170909-7
- dpf3: (disrupted) twu34Tg + MO1-dpf3 ZDB-PUB-080908-6
- dre-mir-103: (disrupted) f1Tg + MO1-dre-mir-103 ZDB-PUB-200427-1
- dre-mir-138: (disrupted) AB + MO1-dre-mir-138 ZDB-PUB-081114-21
- dre-mir-143-1: (disrupted) y1Tg + MO1-dre-mir-143-1 ZDB-PUB-101011-3
- dre-mir-21-2: (disrupted) TL + MO1-dre-mir-21-2 ZDB-PUB-130422-1
- dub: (disrupted) twu34Tg + MO1-dub ZDB-PUB-061020-8
- eif3hb: (disrupted) AB/TU + MO2-eif3hb ZDB-PUB-100601-7
- enpp2: (disrupted) AB + MO5-enpp2 ZDB-PUB-121102-39
- erp44: (disrupted) twu34Tg + MO1-erp44 ZDB-PUB-141022-5
- esco2 (establishment of sister chromatid cohesion N-acetyltransferase 2): (decreased process quality) esco2<hi2865Tg/hi2865Tg> ZDB-PUB-150606-7
- ezh2: (decreased occurrence) ezh2<hu5670/hu5670>; twu34Tg ZDB-PUB-160506-10; (decreased occurrence) ezh2<hu5670/hu5670> ZDB-PUB-160506-10
- fabp3: (disrupted) WT + MO1-fabp3 ZDB-PUB-130710-132; (disrupted) WT + MO2-fabp3 ZDB-PUB-130710-132
- fbln8: (process quality) twu34Tg + MO2-fbln8 ZDB-PUB-140513-222
- fermt2: (disrupted) WT + MO1-fermt2 ZDB-PUB-080124-8
- fgfr2: (disrupted) cy1Tg + MO5-fgfr2 ZDB-PUB-110713-70
- flna: (process quality) f1Tg + CRISPR2-flna ZDB-PUB-200802-10
- flncb: (disrupted) f1Tg + MO2-flncb + MO4-tp53 ZDB-PUB-161224-6
- flt4: (decreased process quality) WT + MO3-flt4 ZDB-PUB-240508-4
- foxj1a: (disrupted) twu34Tg + MO1-foxj1a ZDB-PUB-081121-11; (disrupted) TU + MO3-foxj1a ZDB-PUB-090319-5; (disrupted) WT + MO2-foxj1a ZDB-PUB-081121-12
- foxj1b (forkhead box J1b): (disrupted) TU + MO1-foxj1b ZDB-PUB-090319-5
- foxn4: (disrupted) twu34Tg + MO1-foxn4 ZDB-PUB-080326-29; (disrupted) foxn4<s644/s644>; s883Tg; s896Tg ZDB-PUB-080326-29; (disrupted) foxn4<s644/s644>; twu34Tg ZDB-PUB-080326-29; 1 more
- furina: (disrupted) furina<hu119/hu119> ZDB-PUB-100730-1; (disrupted) furina<hu119/hu119> ZDB-PUB-090616-45
- fxr1: (disrupted) WT + MO1-fxr1 ZDB-PUB-090807-7
- fzd2: (disrupted) WT + MO2-fzd2 + MO3-fzd2 ZDB-PUB-061020-8
- fzd7a: (process quality) fzd7a<e3/e3>; s974Tg ZDB-PUB-181212-27
- galnt11 (UDP-N-acetyl-alpha-D-galactosamine:polypeptide N-acetylgalactosaminyltransferase 11 (GalNAc-T11)): (disrupted) twu34Tg + MO2-galnt11 ZDB-PUB-180531-6
- gata4: (decreased occurrence) twu34Tg + MO1-gata4 ZDB-PUB-130710-46; (disrupted) TL + MO1-gata4 ZDB-PUB-090106-17
- gata5 (GATA binding protein 5): (disrupted) AB + MO2-gata5 ZDB-PUB-110429-21
- gdf3: (decreased process quality) WT + MO3-gdf3 ZDB-PUB-130710-51; (decreased process quality) WT + MO4-gdf3 ZDB-PUB-130710-51; (disrupted) f1Tg + MO2-gdf3 ZDB-PUB-120529-17
- gdpd5a: (disrupted) WT + MO1-gdpd5a ZDB-PUB-171206-2
- gdpd5b (glycerophosphodiester phosphodiesterase domain containing 5b): (disrupted) WT + MO1-gdpd5b ZDB-PUB-171206-2
- gjc4b: (disrupted) WT + MO1-gjc4b ZDB-PUB-091023-7
- gle1: (disrupted) vu504Tg + MO1-gle1 + MO2-gle1 ZDB-PUB-161231-4
- glis2b: (process quality) WT + MO1-glis2b ZDB-PUB-131025-1
- glrx2: (process quality) WT + MO1-glrx2 ZDB-PUB-140620-7
- gnptab: (decreased process quality) ggc3Tg/ggc3Tg; mw29Tg/mw29Tg + MO2-gnptab ZDB-PUB-201020-13; (decreased process quality) ggc3Tg/ggc3Tg; mw29Tg/mw29Tg + MO1-gnptab ZDB-PUB-201020-13
- gpr161b: (disrupted) WT + MO2-gpr161b ZDB-PUB-080902-26; (disrupted) WT + MO1-gpr161b ZDB-PUB-080902-26; (disrupted) twu34Tg + MO2-gpr161b ZDB-PUB-080902-26
- gpr22a: (process quality) twu34Tg + MO1-gpr22a + MO4-tp53 ZDB-PUB-141022-1
- grem2b: (disrupted) AB/TL + MO3-grem2b ZDB-PUB-121214-8
- grk3: (disrupted) AB + MO2-grk3 ZDB-PUB-090616-35
- grk5: (decreased process quality) WT + MO1-grk5 ZDB-PUB-130904-35
- grk5l: (decreased process quality) WT + MO1-grk5l ZDB-PUB-130904-35; (disrupted) AB + MO1-grk5l ZDB-PUB-160914-6
- gsk3ba: (disrupted) AB + MO1-gsk3ba ZDB-PUB-070813-14; (disrupted) twu34Tg + MO1-gsk3ba ZDB-PUB-070813-14
- gtpbp3: (disrupted) gtpbp3<zf2239/zf2239>; twu34Tg ZDB-PUB-190328-4
- hace1: (disrupted) AB + MO1-hace1 ZDB-PUB-171013-4; (disrupted) twu34Tg + MO1-hace1 ZDB-PUB-171013-4
- hand2: (disrupted) AB + MO2-hand2 ZDB-PUB-090720-3
- has2 (hyaluronan synthase 2): (disrupted) twu34Tg + MO1-has2 + MO2-has2 ZDB-PUB-080309-9; (disrupted) WT + MO1-has2 + MO2-has2 ZDB-PUB-080309-9
- hdac1: (disrupted) hdac1<hi1618Tg/hi1618Tg> ZDB-PUB-040920-6
- hey2: (decreased occurrence) hey2<hsc25/hsc25>; twu34Tg ZDB-PUB-181026-14; (disrupted) hey2<m145/m145>; f1Tg/+ ZDB-PUB-070827-23
- hif1al: (process quality) hif1al<mi600/mi600> ZDB-PUB-160115-4
- hmgcrb: (arrested) hmgcrb<s617/s617>; twu34Tg ZDB-PUB-070212-31
- hs3st1l2: (process quality) WT + MO1-hs3st1l2 ZDB-PUB-130903-45; (process quality) twu34Tg + MO1-hs3st1l2 ZDB-PUB-130903-45; (process quality) WT + MO2-hs3st1l2 ZDB-PUB-130903-45
- hs3st3l: (process quality) WT + MO2-hs3st3l ZDB-PUB-130903-45; (process quality) WT + MO1-hs3st3l ZDB-PUB-130903-45
- hspb12 (heat shock protein, alpha-crystallin-related, b12): (disrupted) twu34Tg + MO1-hspb12 ZDB-PUB-130722-15
- hspb7: (disrupted) twu34Tg + MO1-hspb7 ZDB-PUB-130722-15
- ift56: (process quality) f1Tg + MO1-ift56 ZDB-PUB-140513-410
- igf2a: (arrested) AB + MO1-igf2a ZDB-PUB-090921-16
- igf2b: (arrested) AB + MO3-igf2b ZDB-PUB-090921-16
- invs: (process quality) nk20aEt; nkuasgfp1aTg + MO2-invs ZDB-PUB-120628-4
- ippk: (disrupted) vu504Tg + MO1-ippk ZDB-PUB-161231-4
- isl2b: (decreased occurrence) isl2b<uhm1/uhm1> ZDB-PUB-170121-4
- itpr1b (inositol 1,4,5-trisphosphate receptor, type 1b): (disrupted) AB/TL + MO2-itpr1b ZDB-PUB-200830-4; (disrupted) AB/TL + MO1-itpr1b ZDB-PUB-200830-4
- jazf1b: (disrupted) WT + MO1-jazf1b ZDB-PUB-100910-34
- kat2a: (process quality) WT + MO2-kat2a ZDB-PUB-171128-11; (process quality) WT + CRISPR1-kat2a ZDB-PUB-171128-11; (process quality) WT + MO1-kat2a ZDB-PUB-171128-11
- kat2b: (process quality) WT + CRISPR1-kat2b ZDB-PUB-171128-11; (process quality) WT + MO2-kat2b ZDB-PUB-171128-11; (process quality) WT + MO3-kat2b ZDB-PUB-171128-11
- kctd10: (decreased process quality) f1Tg; pku6Tg + MO1-kctd10 ZDB-PUB-140318-20; (decreased process quality) kctd10<zf558/+>; kctd10<zf559/+> ZDB-PUB-140318-20; (decreased occurrence) WT + MO2-kctd10 ZDB-PUB-140513-196; 3 more
- kdm6al: (process quality) co10Tg + MO2-kdm6al + MO3-kdm6al ZDB-PUB-150515-6
- kics2: (process quality) AB/EKW + MO2-kics2 ZDB-PUB-250119-2; (process quality) AB/EKW + MO1-kics2 ZDB-PUB-250119-2

Phenotype: heart looping
The tube morphogenesis process in which the primitive heart tube loops asymmetrically. This looping brings the primitive heart chambers into alignment preceding their future integration. Heart looping begins with dextral-looping and ends when the main regional divisions of the mature heart and primordium of the great arterial trunks become established preceding septation.
Identifier: GO:0001947
Synonyms: cardiac looping
Parent terms: is a embryonic heart tube morphogenesis; part of determination of heart left/right asymmetry
